# ZFP3 (ZFP3 zinc finger protein)

Organism: Homo sapiens
Source: ChEA3 tissue library, fibroblast
Content: genes co-expressed with the factor in samples of this tissue

Co-expressed genes (300):
CTD-2345H1.1, HIGD1AP3, FGF7P2, RBBP4P5, CTB-14A14.2, ZNF519P3, CTD-2158P22.1, RP13-128O4.3, GAPDHP74, CEACAMP1, RP11-407P2.1, FREM3, RP1-182O16.2, RP11-876N24.1, MYBPHL, RPSAP57, KIDINS220, RPS3AP50, MAP2, RIMBP2, RPL18P11, SRGAP3, CDKL2, DHRS3, MYT1L,
RPL21P133, LDHAP1, CRY2, MTCO2P8, MCF2, DGKB, ELOCP18, EEF1A1P36, UBE2V2P3, IGF1, RP11-1082I11.2, SBF2, NPM1P2, ZC3H6, NCOA1, TFAMP1, RP11-9D8.1, MRPL3P1, RUFY3, CEACAM3, PIK3R1, RP11-156F23.2, ABCA5, RP11-397E7.1, VAV3,
SYP, CSRNP3, SNAP25, CFAP263, FNIP1, SCGB2B3P, PPARGC1A, BCL2L1, BMERB1, GAPDHP64, AC007016.3, DUX4L47, NKG7, EEF1E1-BLOC1S5, RPS7P8, SMARCA2, REV3L, FBXO3, SNAP91, GAPDHP20, GSTM2, TBL1XR1, RP11-344N17.12, TXLNB, CEP85L,
PTEN, IFIT6P, DUSP26, HLF, RP11-339A11.1, NBEA, TPI1P3, RGPD5, SETBP1, PSG5, GPRIN3, BBS4, TMOD2, RPL23AP97, AC104634.3, GRM5, PSG10P, SUMO2P3, FAIM2, EDA2R, RPL5P34, RP11-400K9.1, IL6R, VPS41, DCLK1,
NF1P12, CSNK1A1, FTLP17, TTBK1, AC006386.1, AC012005.1, AC108479.2, DPYSL2, KRTAP5-2, HERPUD2, ABCD2, STK32A, LAP3P2, MED28P8, AMY1B, SYNE1, NEXMIF, POM121L14P, AC009961.5, RP11-309L24.4, HOXA10, KIF5C, RPL21P2, RP5-882O7.4, TUB,
MTND5P13, GAPDHP31, APC, BRINP1, RBMS3, SPG11, THSD7A, RUNX1T1, GSTM5P1, EHBP1, SECISBP2L, RALYL, RP11-234B24.6, SAMD8, TULP4, ALPK1, HMGB1P26, CYFIP2, EEF1A1P2, AC067945.3, NRSN1, NCAM2, NPM1P42, TPD52L1, PHB1P20,
DNAH7, ARHGAP26, OR6E1P, GUSBP1, AC100821.1, NACA2, FOXK1, BICC1, CDK5R2, EEF1A1P8, UBC, MTND4P16, CNTN1, KIFAP3, SLC8A3, RPL7P50, HCFC2, ACTL7A, NCAM1, GRIA2, RP11-288E14.2, DICER1, TMEM229B, DUSP8, LATS1,
ZNF402P, GASK1B, RCAN2, PHF3, CAMK2D, TSHZ2, CTD-2192J16.20, LL0XNC01-116E7.1, NENFP1, MAP3K10, MIA3, APBB1, TMCC1, DNAH8, RORA, AC009414.1, KBTBD11, EEF1GP1, ST13P20, RP11-244N20.7, RPL5P27, CCSER1, RRAGD, COLGALT1, PCSK1N,
RP11-15H7.2, RPL5P30, CDK7P1, NPM1P6, RPL7P61, CTD-2267D19.4, KIAA0513, RARB, CDIPTOSP, ENPP5, RPL23AP39, CFAP161, PPP1CB, HECA, RP13-824C8.2, ZBTB4, RP11-415K20.1, CA10, ATP6V1B2, BLTP1, LGI3, CTB-50L17.2, ROCK1P1, EAF1, DST,
SUMO1P2, PTPN4, RP11-632K21.3, CPNE4, ANK2, OR1J1, KMT2C, ERO1A, LCLAT1, RP11-454H13.1, ZNF543, HSPA4L, AMY1A, VPS13C, NRXN2, CEP350, RP11-736I10.2, ASTN1, WDR91, ABAT, RP11-63P12.2, ZBTB37, GPNMB, MAP3K4, RPL7L1P4,
RPL7P39, SLC7A14, FICD, CIPC, SPAG6, LRP1B, DCUN1D4, HSP90AA6P, CBX6, GAPDHP37, RP5-1106E3.1, C6orf62, PDE4DIP, ADGRB3, FAM234B, HAPSTR1, DLX1, CCDC157, TRIM35, RP11-83M16.1, STMN4, RP11-319C21.1, PCDH15, RP11-272G22.3, RELCH,
NBL1, SLC39A11, MATR3, RPSAP21, PON3, RERG, UVRAG, FBXL21P, ZBED5, UBBP5, RP11-339A7.1, FAM114A1, PCNPP3, HS6ST3, ARHGEF3, CLCN4, ZCCHC2, RP11-439L8.2, MYO9A, ZNF518B, RP11-612J15.3, HR, MGA, SYT11, RPL15P20
